Organism: Homo sapiens
Source: Alliance of Genome Resources disease annotations
Evidence codes: IAGP association of genotype and phenotype; IEA electronic annotation

Associated genes (4):
- ABCA12 (ATP binding cassette subfamily A member 12): implicated, IAGP | implicated via orthology, IEA based on Abca12 (Mmu)
- CST6 (cystatin E/M): implicated via orthology, IEA based on Cst6 (Mmu)
- PIGA (phosphatidylinositol glycan anchor biosynthesis class A): implicated via orthology, IEA based on Piga (Mmu)
- PRSS8 (serine protease 8): implicated via orthology, IEA based on Prss8 (Mmu)

Disease: autosomal recessive congenital ichthyosis 4B
An autosomal recessive congenital ichthyosis characterized by severe neonatal ichthyosis with bilateral ectropion and eclabium, flattened and rudimentary nose and ears, constricting bands around the extremities and frequently lethality during infancy that has material basis in homozygous or compound heterozygous mutation in the ABCA12 gene on chromosome 2q35.
Identifier: DOID:0060713
Synonyms: ARCI4B; congenital ichthyosis, autosomal recessive 4B (harlequin); harlequin baby syndrome; harlequin fetus; harlequin ichthyoses; harlequin ichthyosis
Parent terms: is a autosomal recessive congenital ichthyosis
